Compound: zolmitriptan
Species: Homo sapiens
Database: DSigDB
Evidence: approved drug, PubChem bioassay activity

Targets (5):
- HTR1A (5-hydroxytryptamine receptor 1A): Ki 0.0786 uM
- HTR1F (5-hydroxytryptamine receptor 1F)
- HTR1E (5-hydroxytryptamine receptor 1E)
- HTR1B (5-hydroxytryptamine receptor 1B)
- HTR1D (5-hydroxytryptamine receptor 1D)
